Gene list: PAT1
Organism: Saccharomyces cerevisiae
Source: YeastEnrichr library PPI Hubs BioGRID 2018
Set type: interaction partners of the named gene

Genes (460):
ACO1, ACT1, ADD37, ADE6, ADE8, ADH1, AGP1, AGR3, AHP1, AIM4, AIM7, AIR2, ALA1, ALD6, ANK1, APE3, ARB1, ASC1, ASG1, ASI1, ATG13, ATG26, ATP1, AVT4, BAP2,
BAR1, BAT1, BMS1, BRE5, BSP1, BTT1, BUD17, BUD6, CBC2, CBF5, CCP1, CCT6, CCT7, CCW12, CDC19, CDC23, CDC26, CDC33, CDC36, CDC39, CIC1, CIS3, CMG1, COA2, COQ9,
CRM1, CSE4, CTK1, CTO1, CWP2, CYS4, DAD4, DCP1, DCP2, DDE1, DED1, DEF1, DHH1, DID4, DIM1, DOP1, DPH6, DSN1, ECM13, ECM33, EDC3, EFB1, EFT2, EMG1, EMP24,
EMW1, ENO1, ENO2, ENP1, ERG1, ERG11, ERG4, ERS1, ESF1, ESP1, EXG1, FAA4, FAS1, FBA1, FCY1, FCY2, FKS1, FRE6, FSF1, GAS1, GDE1, GEM1, GIP3, GIS2, GLC8,
GLY1, GNA1, GND1, GPB2, GPD1, GPD2, GPG1, GPM1, GPP1, GRX6, GSR1, HAA1, HAP4, HCR1, HEM1, HGH1, HHT1, HHT2, HKR1, HNT1, HOM2, HRI1, HRR25, HSC82, HSH155,
HSL1, HSP10, HSP12, HSP150, HSP82, HTA1, HTA2, HTB1, HXK1, HXK2, HXT3, HXT6, HXT7, HYP2, IFA38, IKS1, ILS1, ILV5, IMD4, INA1, IRC20, IRR1, ISR1, IST2, ISW1,
KAP123, KIP3, KRE33, KRS1, LCB4, LEU1, LEU4, LIH1, LSM1, LSM2, LSM3, LSM4, LSM5, LSM6, LSM7, LSM8, MBF1, MDH3, MDM1, MDM10, MET6, MFA2, MGL2, MGR3, MIC60,
MIS1, MIX17, MIY3, MMF1, MOT1, MOT2, MPC3, MPF1, MRE11, MRF1, MRPL11, MRPL23, MRPL3, MRT4, MRX18, MSH4, MSL5, MUD1, MUD2, MUP3, MYO2, NAF1, NAM7, NAM8, NGL3,
NHP2, NOG2, NOP1, NOP2, NOP4, NOP56, NOT3, NOT5, NRP1, NUP100, OAC1, OCA1, OLE1, OST3, OYE2, PAB1, PAC2, PAT1, PDC1, PDC5, PDI1, PDR5, PEP7, PEX19, PEX3,
PFK1, PFK2, PGI1, PGK1, PHO84, PIN4, PIR1, PIS1, PMA1, PMD1, PMP1, PMP2, PMT2, POL1, POX1, PPZ1, PRP19, PRY1, PSH1, PUF2, PUF3, PUS4, QCR7, RAD2, RAS2,
RCF2, RCF3, RET1, RGD3, RIB4, RIM15, RLP7, RMD8, RNA14, RNR1, ROD1, RPA12, RPA135, RPB4, RPB7, RPE1, RPL10, RPL12A, RPL12B, RPL13B, RPL14A, RPL14B, RPL15B, RPL16A, RPL16B,
RPL17B, RPL18A, RPL19B, RPL20A, RPL20B, RPL21B, RPL22A, RPL23A, RPL24A, RPL25, RPL27A, RPL28, RPL2B, RPL31A, RPL33A, RPL33B, RPL35B, RPL37A, RPL40A, RPL41A, RPL42A, RPL43B, RPL4A, RPL6A, RPL6B,
RPL7A, RPL7B, RPO21, RPP0, RPP1A, RPP1B, RPP2A, RPP2B, RPS0A, RPS11A, RPS11B, RPS12, RPS13, RPS14A, RPS15, RPS16A, RPS16B, RPS17A, RPS17B, RPS19A, RPS1A, RPS1B, RPS21B, RPS22A, RPS22B,
RPS23A, RPS23B, RPS24A, RPS25A, RPS26A, RPS26B, RPS27B, RPS28A, RPS28B, RPS29B, RPS30A, RPS31, RPS4A, RPS4B, RPS5, RPS6A, RPS6B, RPS7A, RPS7B, RPS9A, RPS9B, RPT2, RRD1, RRN7, RRP12,
RRP5, RRP9, RSC8, RTK1, RTT107, RTT109, SAC1, SAC7, SAH1, SAS5, SBP1, SCD6, SCL1, SCM3, SCP160, SCW11, SEC3, SEC53, SED1, SFB3, SIM1, SLU7, SNF6, SNQ2, SPC24,
SPC25, SPF1, SPO12, SPO24, SPO71, SPR6, SPT16, SPT21, SQS1, SSA1, SSA2, SSA3, SSA4, SSB1, SSB2, SSD1, SSE1, STE24, STE3, SUI3, SUN4, SUR2, SUR7, TDA9, TDH1,
TDH2, TDH3, TEF1, TEF2, TEF4, TEP1, THI6, THR4, THS1, TIF5, TKL1, TMA108, TMA16, TMA20, TMA46, TOF2, TOM22, TOP2, TOS1, TPI1, TPK1, TPK2, TPK3, TPO4, TPS2,
TSR2, TYS1, UBP3, UIP4, URN1, UTP10, UTP14, VAM6, VAS1, VMA11, VMA9, VMR1, VTC1, XRN1, YAP5, YBL029W, YBR225W, YCR024C-B, YDR524C-B, YEF3, YEL025C, YGR079W, YGR122W, YHB1, YJL047C-A,
YKL068W-A, YLR154C-G, YLR297W, YNL165W, YNL190W, YOX1, YPK2, YRA1, ZDS2, ZUO1
